Pathway: N-acetylglucosamine metabolism
Species: Mus musculus
Database: PANTHER Pathway, Enrichment Map gene sets
Identifier: P02756
Note: members projected from human orthologs

Genes (6):
- Amdhd2 (amidohydrolase domain containing 2)
- Gfpt1 (glutamine fructose-6-phosphate transaminase 1)
- Gfpt2 (glutamine fructose-6-phosphate transaminase 2)
- Gnpda1 (glucosamine-6-phosphate deaminase 1)
- Gnpda2 (glucosamine-6-phosphate deaminase 2)
- Npl (N-acetylneuraminate pyruvate lyase)
